# ventral aorta

Organism: Danio rerio
Source: FishEnrichr library Phenotype GeneRIF
Set type: genes linked to the term through PubMed papers that mention both

Genes (17):
- 192346
- bmp4 (bone morphogenetic protein 4)
- eaf1 (ELL associated factor 1)
- foxo3b (forkhead box O3b)
- gata1a (GATA binding protein 1a)
- grem1a (gremlin 1a, DAN family BMP antagonist)
- irf8 (interferon regulatory factor 8)
- jam2a (junctional adhesion molecule 2a)
- LOC101885606 (uncharacterized LOC101885606)
- mmp2 (matrix metallopeptidase 2)
- mmp9 (matrix metallopeptidase 9)
- nog2 (noggin 2)
- rspo1 (R-spondin 1)
- spi1b (Spi-1 proto-oncogene b)
- tal1 (T-cell acute lymphocytic leukemia 1)
- vegfaa (vascular endothelial growth factor Aa)
- wnt16 (wingless-type MMTV integration site family, member 16)
